Organism: Saccharomyces cerevisiae S288C
Source: Alliance of Genome Resources disease annotations
Evidence codes: IEA electronic annotation

Associated genes (1):
- PEX19 (Pex19p): implicated via orthology, IEA based on PEX19 (Hsa), Pex19 (Dme)

Disease: peroxisome biogenesis disorder 12A
A Zellweger syndrome that has material basis in homozygous mutation in the PEX19 gene on chromosome 1q23.
Identifier: DOID:0080486
Synonyms: PBD12A; peroxisome biogenesis disorder 12A (Zellweger)
Parent terms: is a peroxisomal biogenesis disorder; is a Zellweger syndrome
